Organism: Homo sapiens
Source: Harmonizome dataset CCLE Cell Line Gene Expression Profiles
Set type: cell line
Association: gene-cell line associations by differential expression of gene across cell lines
Measurement: gene expression by microarray

High expression (103):
DIRAS3, LOC441601, IQSEC2, LINC01465, SOCS6, GAGE1, GLP2R, FUNDC1, EID3, EIF3I, UNC50, PDK4, GLA, CCL26, MFF, HHIPL2, NAA35, CST1, CHRNA9, DRD1, TCF21, SERPIND1, SCARA5, TMEM220, PIR,
LOC100505478, CDK5RAP2, DHRSX, CST4, LOC401052, RAB27B, STC1, TXN, H3C2, SMOX, ATG12, TCIM, LOC100506870, ANKRD33, MAGEA4, CTSL, TPPP3, PTGR1, NR0B1, DPEP3, C11orf86, ACOX2, CABYR, NOX5, EFHC2,
KYNU, CSGALNACT1, C5orf24, AGFG1, RHBDD2, CYP4F11, TRPA1, HINT1, MBTPS2, TNFSF11, OSGIN1, ZFY, DIO2, CST2, AKR1B1, SLC12A8, HAS1, IL24, G6PD, SPACA9, ADGRG2, KPTN, TSC22D1, LINC00473, TARBP2,
GSTM4, CLU, GIP, HTRA3, EMC3, S100A3, FSTL4, TNFSF15, NUDT2, ZBED1, CHMP5, RNFT1, OAZ3, ME1, WDR45, PTPRN, RSPO3, INSL4, MAGEA10, TREML3P, SPINK4, PF4, CD55, CTCFL, H2BC7,
MTHFD2L, LGSN, DDX3Y

Low expression (139):
CD300LD-AS1 DNAJC1 PPBP C5orf47 FREM3 PYHIN1 LHFPL4 MSMB MYO3B CTNNA2 FRY-AS1 DCLK3 LOC100507616 COL28A1 FAM170B HTN3 ZGPAT WNT8A LOC340017 PISD LRRC14 PCDHGC4 OR2J2 ANKRD27 THSD7B
POFUT4 S100A7A MIR4453HG RMST NLRP3 SCG3 HNRNPL ADGRG7 VIL1 SLC13A1 GID8 KIR3DL1 COL6A5 LOC81691 GABRA5 POU5F1P4 NRK NELL1 MGC15705 OBP2B DMRTC2 KDM5A SS18L1 CIRBP SPATA25
TRAT1 RAG2 KCTD4 LHX4 LSM14B GUCY1A1 FUT2BP ALKAL2 CRHBP DIDO1 NEXMIF ANKRD40CL NOP9 ACSBG2 ASCL2 LOC100507600 TRDN RAD52 IRX1 TAL1 PPBPP2 DDX50 JCHAIN LOC653160 FGF20
SLITRK3 STK11 NEGR1 IQCF2 ALB SLC19A4P PCNX3 CBFA2T2 TTC29 ZNF251 COX7A1 GPR25 LINC02909 A1CF OSBPL2 INSL5 TMEM204 MBL2 NHLH2 CLIC5 UNC45B TTR DEUP1 WDR24 CADM2
TYRO3P GYPE OPRK1 WRNIP1 GCSAML TEX55 LOC100652999 RUNX1T1 ZSCAN20 FMO3 IVD ANKRD34C ZNF587 NCAN TRAV12-3 TLR10 VIPAS39 KCNN2 SULT1E1 CCDC83 HNRNPUL2 CFAP52 LINC00485 HYAL6P DAZL
FLJ21369 EQTN CMBL WNK1 ATAD3C VNN3P LOC100132356 NXF5 LINC01553 ABCC9 SERPINB13 FCER1A KLHL34 LY86-AS1

Gene list: RERFLCMS
